Gene list: PMC2874322__F5
Species: Homo sapiens
Database: Harmonizome dataset PFOCR Pathway Figure Associations 2023
Description: An Update on the Genetics of Atopic Dermatitis: Scratching the Surface in 2009 (Pathway Figure Optical Character Recognition, )
Study: PMC2874322
Link: https://pfocr.wikipathways.org/figures/PMC2874322__F5.html
Set type: pathway

Genes (28):
- S100A16 (S100 calcium binding protein A16)
- SPRR2F (small proline rich protein 2F)
- KLK7 (kallikrein related peptidase 7)
- KLK5 (kallikrein related peptidase 5)
- CD14 (CD14 molecule)
- IRF2 (interferon regulatory factor 2)
- SPRR3 (small proline rich protein 3)
- DEFB1 (defensin beta 1)
- S100A9 (S100 calcium binding protein A9)
- S100A11 (S100 calcium binding protein A11)
- S100A14 (S100 calcium binding protein A14)
- NOD2 (nucleotide binding oligomerization domain containing 2)
- S100A2 (S100 calcium binding protein A2)
- S100A8 (S100 calcium binding protein A8)
- IVL (involucrin)
- SPRR2A (small proline rich protein 2A)
- NOD1 (nucleotide binding oligomerization domain containing 1)
- SPRR2E (small proline rich protein 2E)
- CLDN1 (claudin 1)
- S100A7 (S100 calcium binding protein A7)
- SPRR2G (small proline rich protein 2G)
- SPRR1B (small proline rich protein 1B)
- S100A12 (S100 calcium binding protein A12)
- TSLP (thymic stromal lymphopoietin)
- FLG (filaggrin)
- LORICRIN (loricrin cornified envelope precursor protein)
- SPRR2B (small proline rich protein 2B)
- SPRR1A (small proline rich protein 1A)
